astrocyte differentiation
Gallus gallus, Gene Ontology annotations

The process in which a relatively unspecialized cell acquires the specialized features of an astrocyte. An astrocyte is the most abundant type of glial cell. Astrocytes provide support for neurons and regulate the environment in which they function.

Identifier: GO:0048708
Parent terms: is a glial cell differentiation; part of central nervous system development
Child terms with annotated genes: astrocyte development (7)
Aspect: biological process
Evidence codes: IEA electronic annotation

Genes annotated directly: involved in, IEA (5):
CUL4B, EIF2B5, NR3C1, EOMES, VPS54

Further genes annotated to more specific terms (6):
PSEN1 DLL1 CNTF C1QA APP INFG
